Structure: Capaaap
Species: Caenorhabditis elegans
Database: WormBase anatomy annotations
Description: Embryonic cell of pedigree Capaaap.
Identifier: WBbt:0006213
Parent terms: is a body wall muscle cell from C lineage; is a embryonic cell; is a VLL muscle

Genes expressed here (3):
- hcp-3 (Histone H3-like centromeric protein hcp-3): uncertain, WBPaper00005281
- hlh-1 (Myoblast determination protein 1 homolog): WBPaper00001358; WBPaper00002044
- pha-1 (F-box domain-containing protein;FTH domain-containing protein): WBPaper00002047
